Organism: Homo sapiens
Source: Enrichr library PheWeb 2019
Set type: genes mapped to variants associated with a trait
Resource: http://pheweb.sph.umich.edu/

Genes (25):
- COL23A1 (collagen type XXIII alpha 1 chain)
- TMED3 (transmembrane p24 trafficking protein 3)
- LINGO2 (leucine rich repeat and Ig domain containing 2)
- B3GALT1 (beta-1,3-galactosyltransferase 1)
- IFI16 (interferon gamma inducible protein 16)
- SEC61G (SEC61 translocon subunit gamma)
- RPUSD2 (RNA pseudouridine synthase domain containing 2)
- AIM2 (absent in melanoma 2)
- KNL1 (kinetochore scaffold 1)
- CCDC32 (coiled-coil domain containing 32)
- ANGPT1 (angiopoietin 1)
- LSR (lipolysis stimulated lipoprotein receptor)
- NAALADL2 (N-acetylated alpha-linked acidic dipeptidase like 2)
- VWC2 (von Willebrand factor C domain containing 2)
- RMDN3 (regulator of microtubule dynamics 3)
- FAM187B (family with sequence similarity 187 member B)
- RAD51 (RAD51 recombinase)
- TAFA1 (TAFA chemokine like family member 1)
- CDH10 (cadherin 10)
- ZNF608 (zinc finger protein 608)
- CHST14 (carbohydrate sulfotransferase 14)
- PPARGC1A (PPARG coactivator 1 alpha)
- ASAH2 (N-acylsphingosine amidohydrolase 2)
- RP11-1085N6.3
- SSBP3 (single stranded DNA binding protein 3)

Set: Other retinal disorders
